Organism: Homo sapiens
Source: Enrichr library ARCHS4 TFs Coexp
Set type: genes whose expression correlates most with the named gene across public RNA-seq samples
Resource: http://amp.pharm.mssm.edu/archs4

Genes (299):
HIVEP2, EP300, HVCN1, ZNF318, FCER2, BCL2, ARAP2, NLRP1, DNAH1, HLA-DOB, SCAF4, HERC1, CXCR5, PIKFYVE, PELI1, KLHL6, REL, RASGRP1, NFATC1, NLRC5, MOB3A, ARHGAP25, PI4KA, CTD-2207O23.3, ITSN2,
SPOPL, KAT6A, SETD2, ARHGAP32, TRIM26, FCRL3, PPP4R3A, HELZ, SYK, SRRM2, R3HDM2, DOCK10, IRF8, IL4R, NIPBL, RESF1, BAZ2A, STIM2, PPP1R16B, ARID1A, GAB2, HECA, SETD1B, CIITA, CENPUP2,
IQSEC1, EIF2AK3, SMCR8, RUNX3, LCP1, EPC2, CHD1, ZZEF1, PTPRC, SLC12A6, AFF3, NSD3, PCF11, PCNX1, VPS13B, AICDA, HAPSTR1, PTK2B, PAX5, PPTC7, TIFA, PACS1, VPS13D, KDM6B, LRRC37A4P,
BRD2, SRSF5, TRIM38, UTRN, MBNL1, NR2C2, ZCCHC2, PDE4B, SERPINA9, CD79A, RAB30, SYNE3, SP100, CNTRL, KLF13, RUBCN, KMT2A, HCLS1, BTLA, BIRC6, TNFAIP3, CLEC2D, NCOA6, ZFC3H1, MAP4K2,
ZBTB1, SP140, SWAP70, IRAG2, USP32P2, NFAT5, RBM33, KIAA0040, FAM53B, KANSL1, LAPTM5, FCRL5, GVINP1, ATP2A3, RGS13, TEP1, NIBAN3, SPEN, CCDC88B, RP11-488L18.4, PLEKHA2, SSH2, CFLAR, SETX, MAPK8IP3,
RCSD1, IKZF1, AKAP13, LYN, SF1, SPOCK2, RABGAP1L, EVL, HECTD4, USP36, NCKAP1L, MEF2D, ELL3, IRF4, LY9, DYRK1A, FCRLA, MED13, GPATCH8, IPCEF1, MYO9B, ATXN1L, ELK4, PHF12, SNX29P2,
PRKCB, LENG8, DDX17, UHRF2, STAG3, PIK3AP1, SYNE1, CCDC88C, TFEB, RASSF5, MARF1, HTT, XRN1, BPTF, BLTP1, SIPA1L1, MYO1G, USP34, CD22, ATXN7, HLA-DMB, INPP5D, CD19, CD83, ROCK1,
TNFRSF13C, OGT, PIK3R1, AKNA, SMARCA2, FNBP1, MLLT6, VAMP1, ETS1, FBRS, PARVG, IKZF3, CELF2, TLR10, FNBP4, IL21R, RAPGEF1, SIDT1, CCDC69, BRAF, HIVEP1, RIPOR2, MYCBP2, RP11-564A8.8, LY75,
ZMIZ2, ARHGAP30, KDM2A, CR2, TRAPPC10, MED13L, SRCAP, NFKBID, KMT2D, ASH1L, STK4, LRCH1, CYTIP, MAP3K1, WNK1, ANKRD13A, GATAD2B, TET3, STAT6, IL10RA, CTB-133G6.1, PARP15, TACC1, SIK3, RBL2,
PIK3CD, BANK1, BTG2, FCRL1, KMT2C, BLK, DENND4A, DOCK2, DUSP10, ANKRD33B, CYFIP2, CARD11, GGA3, CARMIL2, CYTH1, CCDC144BP, GGA2, RASGRP2, ARHGEF1, CLK1, NCOA2, AFTPH, JADE2, FCHSD2, CYLD,
VPS13C, ATP11B, SEMA4D, DOCK8, SMG1, BTK, WDFY4, ELF1, ATM, TMC8, RERE, BCL11B, GPCPD1, CHD2, ZBTB18, EDEM1, AKAP11, STAP1, FAM107B, WDR26, RUBCNL, CD37, ANKRD44, YLPM1, LNPEP,
P2RY10, GCSAM, CEP350, TSSK4, SYNE2, DNHD1, GRAPL, WIPF1, JMJD1C, CREBBP, KMT2E, BACH2, FCMR, BMF, TMEM131L, KDM7A, NFKBIZ, BTG1, NPIPB5, RICTOR, EZH1, CLEC17A, RNF19A, CEP295NL

Gene set: PRDM2 human tf ARCHS4 coexpression
